chemical compound accumulation: increased (cadaverine)
Saccharomyces cerevisiae S288C, Saccharomyces Genome Database phenotype annotations

Parent terms: is a chemical compound accumulation: increased

Genes whose perturbation gives this phenotype (1):
- FHL1 (Fhl1p): null, heterozygous diploid PMID:26022127
